Organism: Mus musculus
Source: MSigDB 2026.2.Mm, GO biological process

Members (8):
Csf1, Stap1, Trem2, Cx3cl1, P2rx4, P2ry12, Ptger2, Cx3cr1

Gene list: GOBP_REGULATION_OF_MICROGLIAL_CELL_MIGRATION
regulation of microglial cell migration
Exact source: GO:1904139
